Organism: Homo sapiens
Source: Rat Genome Database disease ontology annotations
Evidence codes: EXP inferred from experiment; IAGP association of genotype and phenotype

Genes annotated directly (2):
- SEMA4A (semaphorin 4A): IAGP from ClinVar PMID:25741868
- TEAD1 (TEA domain transcription factor 1): EXP from CTD; IAGP from ClinVar; IAGP from OMIM; 2 more

Disease: Sveinsson chorioretinal atrophy
An eye disease characterized by presence in the fundus of progressive bilateral retinal and choroidal atrophy leading to central vision loss that has material basis in heterozygous mutation in TEAD1 on 11p15.3.
Identifier: DOID:0111228
Synonyms: AA; atrophia areata; helicoidal peripapillary chorioretinal degeneration; helicoid peripapillary chorioretinal degeneration; HPCD; peripapillary chorioretinal degeneration, Icelandic type
Parent terms: is a corneal dystrophy; is a retinal degeneration
